Organism: Homo sapiens
Source: ChEA3, Enrichr query co-occurrence library
Content: the 300 genes that most often appear with the factor in gene lists submitted for enrichment analysis

Co-occurring genes (297):
POU3F2 SOX11 POU3F3 SOX2 NR2F1 RFX4 ASCL1 CDH19 SOX9 DACH1 RXRG CACNA1A MEIS2 INSM1 ZIC3 LPAR1 NPPC LHFPL3 RARB FOXG1 ID4 PAX6 FABP7 SLITRK2 EMX2
TAC1 EGR2 NR4A2 ZFHX4 FOS FOSB POU3F1 CADPS2 DPYSL2 PCDH8 ID3 SOX21 CDH6 BHLHE40 SOX1 SOX3 LHX2 ISL1 GRIA3 AURKB GRIK3 RORB MRTFA SOX6 SIX3
LRIG1 CRABP1 PLPPR3 DLX2 KCNJ3 TOX3 ZIC1 DLX1 PCDH19 ELAVL2 PCDH17 DCC KCNA4 FZD9 NPTX2 DLX6 HES5 EFNA2 PTPRZ1 DLX5 UBA2 DCX LHX8 GPM6B GRIK5
ADCY8 NFIA MAFB NFIB CDH8 PCDH11X DUSP6 OLIG2 EGR1 ANKS1B RGS9BP NEFM SALL3 AKR1B1 NCOA3 SLC1A3 GAP43 TMEM47 SLC1A2 FOXP2 TTYH1 HAPLN1 SOX8 ZFHX3 ALCAM
SOX5 CDH11 FAT3 LGALS12 NTRK2 SLITRK1 TFAP2B TINAGL1 KCNA5 ENPP2 PLXNA2 CHD6 DMTF1 NR2F2 VCAN GRIA1 GRM3 GPM6A EDNRB NRXN1 GBX2 NNAT MEF2C ELAVL4 NPAS3
ETV1 FST ONECUT2 CXCR4 CDH4 NEUROD1 NCAN CDH9 OTX1 ADCYAP1 CNKSR2 CACNG4 PPP1R1B OTX2 SORCS2 MSI1 ZFP36L1 ADGRV1 NELL2 NEGR1 NEFL SPOCK3 PDE7B EBF1 GADD45G
JUN SALL1 GFRA1 DDR2 EPHA5 TEAD1 GLI2 SYT1 CDH10 RPRM COL11A1 DDX11 SLC6A2 NR2E1 CBLN2 PREX2 GABRA3 PLP1 NTN1 INHBA DPP6 HTR1A CNTN1 PDE10A FOSL2
MN1 HOOK2 GJA1 CACNA1G EPHA3 PBX3 GABRA2 LRRTM1 ALDH1A2 LGALSL PROX1 ID2 APCDD1 PENK CALB1 GLI3 WNT5A RBFOX1 PITX2 CACNA2D1 DLL1 PCSK2 IGF2 DLGAP2 FEZF2
TAGLN3 EN1 RYR3 RUNX1T1 EN2 ADCYAP1R1 HTR2C LHX1 MYT1L DGKB LRATD1 CTNND2 SLC35F1 SPON1 KCNH4 FOXC1 ZFPM2 EYA1 GRIA2 NEUROG2 DLEC1 TPBG MEIS1 DIO2 HEY1
LEF1 NR4A3 CXCL10 IGFBP5 RALYL FGFR3 PCDH7 GRID2 ROBO1 ROBO2 PTP4A3 SULF1 LRRC4C DTNA NCKAP5 PAX3 SLC4A4 RGMA ATP1B2 CXCL14 CELSR1 KCNJ10 ID1 DDIT4L CELF4
INA GAD2 PCDH18 VSIG2 CUX2 LPL ZIC4 GPC4 ADRA2A FANCA CNTN2 BHLHE22 COCH DLK1 ALDH1A1 JUNB GULP1 TGFB2 LOXL2 RELN CHEK2 GFAP EDIL3 LHX6 MKI67
TENM1 SFRP1 RORA DMD ZIC2 WNT7B LHX9 PCDH10 TNC CPAMD8 NTRK3 GPR50 POLR2D ST8SIA3 PKMYT1 GRIN2B LRCH4 CCND2 GABRB3 MPP2 NPTX1 LHX5

Transcription factor: POU3F4 (POU class 3 homeobox 4)
